Mesenchymal stem cell, Blood
Homo sapiens, CellMarker 2.0

Cell Ontology: CL:0000134
Papers: B7-H1 Promotes the Functional Effect of Human Gingiva-Derived Mesenchymal Stem Cells on Collagen-Induced Arthritis Murine Model. Molecular therapy : the journal of the American Society of Gene Therapy 2020 (PMID 32707035) | Exosomal lncRNA-H19 promotes osteogenesis and angiogenesis through mediating Angpt1/Tie2-NO signaling in CBS-heterozygous mice. Theranostics 2021 (PMID 34335960)
Tissue: Blood
Condition: normal

Marker genes (3):
- CD274 (CD274 molecule): experiment (PMID 32707035)
- CD44 (CD44 molecule (IN blood group)): experiment (PMID 34335960)
- NT5E (5'-nucleotidase ecto): reported as CD73; experiment (PMID 34335960)
